# GPBP1

Organism: Homo sapiens
Source: miEAA, NPInter mature

microRNAs (143):
- hsa-miR-100-3p
- hsa-miR-1179
- hsa-miR-1184
- hsa-miR-1228-3p
- hsa-miR-124-3p
- hsa-miR-1245a
- hsa-miR-1253
- hsa-miR-126-3p
- hsa-miR-127-3p
- hsa-miR-1283
- hsa-miR-1298-5p
- hsa-miR-1301-3p
- hsa-miR-1303
- hsa-miR-1305
- hsa-miR-130a-3p
- hsa-miR-1323
- hsa-miR-1324
- hsa-miR-137-3p
- hsa-miR-143-3p
- hsa-miR-145-3p
- hsa-miR-155-3p
- hsa-miR-17-3p
- hsa-miR-181a-3p
- hsa-miR-181b-5p
- hsa-miR-181c-3p
- hsa-miR-181d-5p
- hsa-miR-182-3p
- hsa-miR-186-3p
- hsa-miR-187-3p
- hsa-miR-19a-3p
- hsa-miR-19b-1-5p
- hsa-miR-19b-2-5p
- hsa-miR-203a-3p
- hsa-miR-208a-3p
- hsa-miR-208b-3p
- hsa-miR-2117
- hsa-miR-216a-3p
- hsa-miR-216b-5p
- hsa-miR-218-2-3p
- hsa-miR-221-3p
- hsa-miR-23a-3p
- hsa-miR-23b-3p
- hsa-miR-23c
- hsa-miR-25-3p
- hsa-miR-298
- hsa-miR-29a-3p
- hsa-miR-302a-3p
- hsa-miR-302f
- hsa-miR-3116
- hsa-miR-3123
- hsa-miR-3133
- hsa-miR-3138
- hsa-miR-3143
- hsa-miR-3146
- hsa-miR-3163
- hsa-miR-3185
- hsa-miR-32-3p
- hsa-miR-323a-3p
- hsa-miR-329-3p
- hsa-miR-330-3p
- hsa-miR-335-3p
- hsa-miR-338-3p
- hsa-miR-33a-3p
- hsa-miR-340-3p
- hsa-miR-34a-3p
- hsa-miR-34c-3p
- hsa-miR-362-3p
- hsa-miR-363-3p
- hsa-miR-367-3p
- hsa-miR-376c-3p
- hsa-miR-378a-3p
- hsa-miR-378b
- hsa-miR-378c
- hsa-miR-379-3p
- hsa-miR-384
- hsa-miR-409-3p
- hsa-miR-411-3p
- hsa-miR-421
- hsa-miR-422a
- hsa-miR-4251
- hsa-miR-4254
- hsa-miR-4255
- hsa-miR-4262
- hsa-miR-4272
- hsa-miR-4273
- hsa-miR-4276
- hsa-miR-4289
- hsa-miR-4308
- hsa-miR-4317
- hsa-miR-4328
- hsa-miR-449a
- hsa-miR-449b-3p
- hsa-miR-449c-3p
- hsa-miR-450b-3p
- hsa-miR-466
- hsa-miR-490-3p
- hsa-miR-492
- hsa-miR-494-3p
- hsa-miR-499a-3p
- hsa-miR-505-3p
- hsa-miR-507
- hsa-miR-510-5p
- hsa-miR-512-3p
- hsa-miR-513a-3p
- hsa-miR-518a-3p
- hsa-miR-520d-3p
- hsa-miR-524-3p
- hsa-miR-527
- hsa-miR-539-5p
- hsa-miR-541-3p
- hsa-miR-543
- hsa-miR-545-3p
- hsa-miR-548b-3p
- hsa-miR-548c-3p
- hsa-miR-548d-3p
- hsa-miR-548j-5p
- hsa-miR-548o-3p
- hsa-miR-548p
- hsa-miR-548u
- hsa-miR-554
- hsa-miR-557
- hsa-miR-559
- hsa-miR-570-3p
- hsa-miR-579-3p
- hsa-miR-580-3p
- hsa-miR-583
- hsa-miR-590-3p
- hsa-miR-605-5p
- hsa-miR-619-3p
- hsa-miR-631
- hsa-miR-641
- hsa-miR-656-3p
- hsa-miR-659-3p
- hsa-miR-663b
- hsa-miR-664a-3p
- hsa-miR-744-3p
- hsa-miR-758-3p
- hsa-miR-769-3p
- hsa-miR-885-3p
- hsa-miR-921
- hsa-miR-92a-1-5p
- hsa-miR-92b-3p
- hsa-miR-944
